Organism: Drosophila melanogaster
Source: Alliance of Genome Resources disease annotations
Evidence codes: IEA electronic annotation

Associated genes (1):
- Ras85D (Ras oncogene at 85D): implicated via orthology, IEA based on HRAS (Hsa), KRAS (Hsa), NRAS (Hsa)

Disease: linear nevus sebaceous syndrome
A syndrome characterized by sebaceous nevi typically on the face and associated with variable ipsilateral abnormalities of the central nervous system, ocular anomalies, and skeletal defects that has material basis in somatic mosaic mutations in the NRAS, HRAS, or KRAS genes on chromosomes 1p13.2, 11p15.5, or 12p12.1, respectively.
Identifier: DOID:0111530
Synonyms: epidermal nevus syndrome; Feuerstein Mims syndrome; inflammatory linear verrucose epidermal nevus; inflammatory linear verrucous epidermal naevus; Jadassohn nevus phakomatosis; Jadassohn Nevus Sebaceus
Parent terms: is a Neurocutaneous Syndromes; is a Nevus; is a Multiple Abnormalities
